Compound: Potassium biphenyl-4-carboxylate
Species: Homo sapiens
Database: Probes & Drugs

Targets (4):
- PPO4: biochemical pActivity 4.2
- PPO3: biochemical pActivity 4.2
- PPO1: biochemical pActivity 4.2
- PPO2: biochemical pActivity 4.2
